# PMC3930576-pgen.1004173.s004.xls-1 CNS Down 2 CANCER Up-2085 Genes

Organism: Homo sapiens
Source: Enrichr library Rummagene signatures
Set type: gene sets mined from supplementary tables of open-access papers
Resource: https://rummagene.com/

Labelled up (1954):
PRDX4, SIVA1, LRRC42, JMJD4, GPC1, CCNC, DCAF17, WDR1, FASTKD2, GET3, RNGTT, POLR3F, CSTF2, ZMYM4, MRPS30, TBCD, RNF24, NUP37, GTF2E1, ZMYM3, COA4, CNOT8, CISD1, RAD50, PDIA3,
DHRS11, COMP, RAB26, ARPC1A, DROSHA, TMEM231, RANBP2, CEP192, RPGRIP1L, PPEF1, FOXK2, PPME1, SPDL1, TMEM185B, GLB1, SPOCK1, KAT7, R3HDM1, HPRT1, SLC27A2, PPP3CB, PRKDC, RARS1, PSMD2, RBM3,
SETSIP, ZNF473, PSPC1, AK4P3, PAH, SNRPA, TASOR2, CDK11A, ATP2A2, TRIAP1, NCKAP1, GAPVD1, ATRAID, MRPS33, NUP133, VEZT, SLC1A4, PPIB, ENTPD5, KBTBD4, PPM1G, CYP1B1, PPP4C, STAU2, ZWILCH,
WDR12, ECD, YTHDC2, MSANTD3-TMEFF1, QPRT, IFT27, TTC27, BUB1B-PAK6, MANF, SIRT5, GABRA4, HLCS, GSTZ1, PDK3, PTPRF, OSBPL10, ZPR1, SMYD3, NQO1, CABYR, PEX3, GCA, TRIM2, B4GALT3, NFYC,
PSMA4, DIS3, ZNHIT3, CNTNAP2, CCDC51, BCR, XRCC6, QTGAL, AVEN, COPZ1, FKBP14, PASK, HMGB3, NUDT1, MRPL48, ING1, PCP4, DDI2, COPS6, NPM3, TKT, STK16, UBA52, MAP4K3, ABCF3,
SCO2, EEF2, LETMD1, PHB1, RNF31, HARS1, ASH2L, TBL2, ZNF593, GLRX3, ERI3, DSN1, FBXL4, BCKDK, ODF2, TWIST1, MRPL57, MTCH2, DCLRE1A, SNX16, PAX7, CCT6A, XRCC5, SEC61A2, DLK1,
SLC41A3, ULBP3, SCAMP3, PIGL, CRNKL1, CNOT2, CTPS1, DBF4, MRTO4, MCPH1, MFF, RPL27, AHSA1, ATP5MC2, ATP13A2, F8A2, HSPA4L, PFKP, SCAND1, NCBP2L, SMS, PCNA, DCTN4, HSPA9, FKBP3,
B3GALNT1, PPIP5K1, PAFAH1B3, PLXNA3, SMN2, NLE1, EHMT2, PMPCA, IGFBP2, EIF3J, MPV17, BPHL, CEP41, PSMB1, RFC4, LOXL1, VAMP7, IDH2, RIMBP2, KARS1, PUS7, TSEN2, GNAS, BZW1, RAD54B,
CUL4B, PSMD7, SNRPB2, ME1, ATP6V1C1, KDM5B, SLC27A5, WDR3, FBXO5, SEC22B, DDX49, GNL3, RAB3B, KPNA6, EIF2B1, TTPAL, MTUS2, SOD1, CTSL, OXA1L, SCAMP1, YKT6, EIF3CL, SRSF9, RNMT,
PRUNE1, GLMN, CEP83, EPCAM, GMDS, THEM6, BMAL2, ACACA, BAIAP2, CRYGS, RAB5A, SSBP1, STX18, CDH11, PSMA1, THYN1, DMAC2L, SLC38A6, CTNNA2, SETDB1, SUSD4, ERCC8, ADCK2, TBC1D30, PAIP1,
YAF2, RIOK3, TUBGCP5, DCTD, ZMYND11, BCAP31, TIMCC, DUSP14, HSPA14, PSMA5, RABGGTA, CYP4F2, BNIP1, RNASEH1, SYNCRIP, GSS, CCT7, IRAK1, VARS1, EIF2B3, PTDSS1, SDF4, ACTG1, SAR1A, UBE2H,
GORASP2, IL36R, NHP2, CCL18, HNRNPAB, CEMIP, MOCS3, SEMA3A, RPS4X, NOMO1, HSPA8, UBE2A, HSPA5, UBR7, FH, HS2ST1, NDC1, TBPL1, TMEM87A, RPL22, QTRT1, BDH1, MRPL39, CYP4F11, SDAD1,
TTI2, EIF4H, PERP, CD164, STMN3, FBXO22, ZNF282, JPT1, PPAT, CENPO, PEX5, ELOB, SUMO1, TOP3B, RNF25, CCT5, MPI, TIMM17A, ARL6IP1, PANX1, TBCC, OXSM, BZW2, DUS2, GCLM,
UPF3B, KNTC1, KLHL7, P4HTM, CSTF2T, WNT3, NUP93, OLA1, MED6, TYMS, HERC2, MMD, ENOX2, RPL3, AASDHPPT, PSMB5, MRPL24, PFN2, PEDS1, PUS7L, ORC2, PTHLH, BAX, SLC25A17, TOMM70,
PTTG2, ASCC1, PPIE, SRR, SCYL2, NOMO2, SPCS1, CAMK2B, PIGP, GTPBP4, AKAP17A, TAF9B, HAT1, INHBE, AAGAB, BCAS3, MTX2, PNN, SS18L2, ACD, DLK2, PSMD3, POLR2I, ALDH18A1, MIPEP,
ATXN10, OPRK1, SNRPA1, TUBB, HSPA13, MRPL28, RFC2, SLC25A22, RFC3, YTHDF2, AKR7A3, MED20, NME5, RINT1, TRIM68, IMPDH2, SMG9, TENT4A, AZIN1, TBC1D8, MATR3, ABHD14A, DCAKD, CCDC47, ABT1,
ACLY, KLHL22, UROD, POLR2K, MTMR2, KCTD20, RIDA, CAPRIN1, SEC13, OAZ2, RIMS1, SEPHS2, FBXO28, RPL7A, TMED3, RNF7, YWHAZ, TAF2, AP1S1, METAP1, FARP1, RPAP3, BRIX1, NAT10, KCND2,
COL6A3, REPS2, PRPS2, WT1, HSPBP1, PARL, CYC1, POLDIP2, STX16, HPS4, STOML2, GNL2, RBBP9, FKBPL, OGFOD1, MMACHC, SMARCA1, SLC39A6, ENO1, MTMR1, FAHD2A, DAPK3, UQCRC2, MRPL17, MRPS15,
AGMAT, WDR46, GLT8D1, VDAC1, ACTN1, DPH5, NUS1, RBM19, ASTN2, SLC33A1, SLC25A15, RAB22A, ZNF45, COPS7A, OBP2B, ARF5, ZNF8, UBE4B, VAV2, MAPK9, ARCN1, ERCC6, SCFD1, ARF4, IP6K2,
MSC, GNPAT, GDAP1, IGBP1C, PRDX3, GDE1, UBE2N, RBBP7, NUP85, NSA2, KDM4D, DDX18, NUP107, FANCI, NUP205, UBL4A, PCNX2, AGA, MRPS27, YEATS2, TNPO3, NELFE, MDH2, MARCKS, PTH2R,
PPID, SUPT3H, RPL35A, LANCL1, PYCR3, GTF2H1, OCRL, RCOR3, UBE2Q1, DDTL, PCCB, NTAQ1, SNAPC5, RBM42, ACSL1, MOGS, MRPL58, IARS1, PNPO, DHX8, SNU13, TBL1XR1, ETNK1, CALB1, ELAVL2,
ACO2, MTHFD1, NFKBIE, SLC67A2, MRPS34, DRG2, GNB2, RALGPS2, UTP14C, COMMD4, PIH1D1, NOSIP, RAD51C, DHX35, DDX42, DZANK1, CCL3L1, CDC37, GOSR1, DOP1B, RWDD2A, RNPEP, FZR1, CFL1, NCAPG,
HSP90AA1, MRPS2, QPCT, TRAF5, FRS3, OLFM4, RETREG3, SPATA20, POMGNT1, ULBP1, TAF4B, SRD5A3, ANKRD26, PTTG3P, EIF5A, CUZD1, DRAP1, NDUFB6, U2SURP, ACOT8, TMEFF1, SLC2A8, TUBGCP4, NDRG3, ARFGEF2,
TFCP2, HNRNPA2B1, KDELR3, ABHD2, AP4M1, MTIF2, ECE2, UBE3B, UBE2S, SC5D, TRIP13, NIPSNAP1, CAMKK2, NT5DC3, MAGOH, VKORC1, TMEM177, ELAC2, POLR1C, LIAS, ZBED4, PRKCI, SENP2, DNAJC2, ATP9A,
YWHAQ, HSF2, CCT6B, TUBB3, MECR, SEL1L, TDRKH, RUVBL2, MRPL49, URI1, SRM, MAN1B1, NARF, ABHD10, OTUB1, YWHAE, COL5A2, WRAP53, THOC7, CDK5, RPS6KC1, HMGCS1, AARS1, PPP1CA, UFC1,
NDUFC2, FZD3, CSTF1, RNF141, CROT, NARS2, MRPL15, ARMCX5, FUT8, MMADHC, DCPS, CLPP, FAF1, TOR1AIP1, IRGQ, PNKP, MINDY3, NDUFC2-KCTD14, NRIP3, TNFRSF11A, CMAS, KPNA1, GOLGA2, PRAF2, PTGES3,
PFDN6, SLC52A1, WBP11, DNM1, SMUG1, TFB2M, TMEM126B, MRPL16, FAIM, NME1-NME2, DCAF10, SF3B3, TAF1A, UAP1, FHL2, TIMM44, DHPS, ATIC, LYRM2, ROPN1, CKAP5, LRFN3, TBC1D4, ERCC3, SSX2IP,
TOMM22, DDX41, CEP72, MRPS12, AMPD3, MPDU1, BCAS2, SLC12A2, CBR3, FBXO41, SSR2, CCNE1, NFS1, STIP1, SND1, RPA2, ARFRP1, RAB15, ODC1, NTHL1, LGALS8, PRPF31, CEP70, TM9SF2, AP5S1,
NOP16, ALG8, SNRPD3, ERC2, TXNDC9, KDM1A, SNRNP25, PIGT, NCALD, PDS5A, SLC52A2, RCN2, ANKH, COX15, ANKRD17, GOT1, HMGXB4, SAFB, COIL, METTL9, CDH7, RPP25, DBNDD1, CNIH3, NUP54,
EDEM3, AP2S1, TMEM186, TEX10, OBI1, GTF2E2, SLC25A32, UXS1, MAP2K1, PSMC5, ORC3, TSPYL4, WNT4, LONP1, HNF1A, ZBTB6, RNF4, ME2, GMCL1, ATOX1, SET, NUDT3, MSH2, NOL3, PGAP6,
AUNIP, PDCD6, SLC25A16, AIFM1, CCT2, CDK11B, FAP, PAK6, LYSET, VPS41, PIK3R4, ATP7B, CDK5R1, UTP11, DHX15, RRP9, PFAS, CCT4, ZNF7, CTSK, RAD23B, PSMD1, BHLHE40, GUF1, ABI2,
FIBP, TM9SF1, CD320, LPGAT1, ERI2, GCN1, CLPTM1, WDR73, LIG3, ABCC5, ARPP19, MRPS10, GMCL2, SNRPD2, PIAS2, GAPDH, SNRNP27, AAMP, CELSR2, ZNF836, YEATS4, SMC6, TENM4, BCS1L, TM2D1,
TFB1M, ABITRAM, LSM5, CNPY2, DHX57, CENPN, AIMP2, E2F5, MLH3, POT1, MRPS35, SSR1, MLLT11, NMD3, COXFA4, RAE1, NPM1, FAM216A, DNAJC11, TMEM14A, ZBTB35, UTP14A, PDXDC2P, L3MBTL1, PSMG1,
RPP40, RAB6A, DNM1L, COPS3, MCFD2, COMMD3, ZDHHC24, ABCC1, TMA16, MRPL18, SNRPB, THBS4, AVL9, VDAC3, SF3B5, DLX6, YARS2, GOLT1B, SHMT2, PREP, PCMT1, RRM1, BRD9, BECN1, DCTN5,
OXLD1, PSENEN, NDUFS6, SCAMP5, THOC5, RBM12, AP2B1, COQ3, PCGF3, TMEM70, ACTR3B, GPI, ZNF426, PEX7, PRR7, RAC1, MAPKAP1, PPM1H, LRP12, MTMR4, NUDT21, RABEPK, SCAF8, PFDN2, CLASP2,
MCM6, BCL11A, EIF5AL1, ORC6, NUP50, METTL2B, RIOX2, LIMK1, GFUS, MNAT1, IQCB1, SLC12A8, ACVR1, GPHN, DUS4L, CLSTN1, CDC123, RAD51AP1, DESI1, FHOD3, EMG1, CSTF3, NMU, USP46, TFDP3,
INTS8, DDOST, DYNLRB1, TRIM27, API5, PRMT7, CDC27, GLS2, NDUFAF5, RASAL1, RAB1A, NKRF, B4GALT6, PRPF19, EXTL2, YME1L1, SAA2, MRPS22, LRRC20, APTX, ARPC4, ZNF318, UBE3C, MRPL2, RPL23,
RMND1, SYBU, CIAPIN1, TUBG1, GPN3, CCZ1B, RAB35, AMZ2, STEAP1B, PRKRIP1, AK4, MRPS18B, PLCB1, B4GALT7, APMAP, JRK, UTP25, DHRS2, STK26, NDUFA10, TRPM2, GNG4, LRP3, PHB2, OAZ1,
TUBA3D, E2F3, YPEL1, KHDRBS1, PCID2, UBE2NL, GPX4, ATF7IP, KDM4F, RALGAPB, FHIT, ALG9, NCLN, NDUFS5, NCBP1, BUB3, AMACR, TBCE, DPM1, SLC25A13, NDUFAB1, PPP1R2B, CSRNP2, PARK7, ENOPH1,
SUPV3L1, ADK, BPNT2, COQ2, CHAF1B, FKTN, PSME3, FUT1, DDX3X, HSPA4, DNAJC10, ARFIP2, STMN1, EHF, BOLA1, EHHADH, MCAT, PRMT5, TLK1, NIT2, ARL1, MRPL33, ADAT1, ZNF267, TMEM147,
CAPN5, ARIH2, MED28, HSD17B4, INTS13, RANBP9, TPRKB, UTP18, RRP7A, MRPL3, MCTS1, CDC7, IMPACT, CHTOP, SEC23IP, SMYD5, UBA1, SEC61A1, DUT, DUSP4, GSK3B, CMC2, DRG1, RPL39L, PIGN,
PLEKHA5, MOSPD1, PTCD2, HEMK2, PCBD1, SMN1, ENOX1, SMYD2, HSPD1, ZNHIT1, MIOS, C1GALT1C1, CHAF1A, NSDHL, PEX19, THY1, POLB, SRPK2, SRP72, SRRD, GPS1, TUBA4A, PHKG2, ARIH1, COPG1,
BABAM2, CTNNBIP1, NF1, BCKDHB, BYSL, ATP6V1G1, YRDC, GEMIN4, ZWINT, ZBTB24, DNAJA2, ZNF239, MTPAP, NELFCD, CPSF6, KRT18, TRAP1, FN3KRP, UBE2D1, SRPK1, MGAT4B, WDR4, AACS, TTF2, FASTKD4,
SIRAL2, MRPL9, MIMS2, DNAJA4, SLC9D1, PDXDC1, MRPL23, GTPBP8, CCDC70, SBNO1, USP39, TUBB4B, GABRB1, ENO2, PYGB, NACA, TAF6L, PSD3, PSMB3, PROSER1, RIC8A, EIF3C, GPATCH2, PTGES2, FOLH1B,
TUBA1C, SAP130, ELP3, ICOSLG, MZT2B, MCM4, GPHRB, CYP4F12, PORCN, TUFT1, ATXN7L3B, H2AZ1, MAP3K9, IFRD2, PHF20L1, COPS5, ADSS2, SBF1, CUX2, KATNB1, SRPRB, TCAF1, TNFRSF21, PSMB6, DCAF13,
FKBP4, APOO, ICA1, CREB3, CKMT1B, CORO2A, BRF2, ARFGEF1, DDB1, EXD2, MEA1, EIF2AK1, UBE2G1, TRMU, ACAD8, TDP1, OLR1, GLO1, IMP3, EXOSC4, H2AC19, NUDT15, KIF3C, EEF1E1, KCMF1,
CLDN1, STAM, MRPL40, MYL6B, PEX13, NUP42, ZNF764, BEAN1, RNF113A, GATC, TARS1, GCNT1, E4F1, TUFM, RGS17, POLR2G, GCFC2, PSMB4, DAD1, DGCR6, GTF3C3, HEATR1, MRPL13, PQBP1, MSL3,
MLH1, SAA1, ANGEL1, ADIPOR1, COPE, CSNK2B, EIF4B, LAMTOR5, MPHOSPH10, GTF2H4, FAN1, STK25, GOT2, SPATS2, TAF1D, PRPSAP2, PTRH2, BRCC3, PAN2, RSL1D1, SSR4, AMBRA1, PDSS1, POLE3, PARG,
MRPS28, PRPF4, PARP1, TMEM120B, DIABLO, DPM2, ARF3, TMEM33, RFC5, GLRB, EIF2B4, GOLPH3L, COL9A3, ILF2, TYW2, ZNF277, CEP43, NMT1, GPR19, EIF2S1, AHCY, PCSK1, RNF41, STYK1, NSF,
NANS, PSMD14, NPTX2, ASCL2, CELF1, MINAR1, HSP90AA4P, PIGH, MTOR, SRSF6, PEX16, ZFAND1, NUDT4, TPST1, MAD2L1, ZNF184, EPB41L4B, RAB6C, PPIF, TMEM135, CARS1, VRK1, SENP5, F12, UBFD1,
ARHGAP32, FAHD2B, CSNK2A1, CLTC, CDK9, PFDN4, PARP2, DYNC1I1, COX5A, TAF12, AGBL5, TIMM8B, RAB6B, TUBB2A, MET, ZP3, METTL2A, PSMD8, DDX10, TRAM1, ITPA, PRKAB1, MSH3, POLR3E, EMC8,
GTPBP10, AKR1A1, ZNHIT2, NAPG, SLC29A1, DDX52, AMPD2, AKIP1, CLGN, INCENP, SPTBN2, TALDO1, LSM7, LRRC8D, NME2, MAP3K7, TPI1, PPP1R2P1, ILF3, RTEL1, TTC9, TOMM34, MEN1, RRP7BP, CCT8,
ACTR8, PARN, SCLY, UCK2, NPTXR, DLAT, ARMC1, CGREF1, NPDC1, PBK, SMAP1, CCDC57, TMEM209, COBLL1, NOP56, KRIT1, HYOU1, TARBP1, GNB1L, WDR77, BID, TMED2, RAB23, DNAAF2, RLN2,
STX1A, UBL5, MEST, ASAP1, CYB561, TXLNG, LEPROTL1, CS, PMAIP1, TOPBP1, NOL11, LAGE3, RHD, DEDD, CERS6, BCL2L1, RPUSD2, CDC25A, PUF60, TIMM23, EBNA1BP2, LSM2, MAGOHB, SKP2, DPP3,
CCNB1, TRIM32, PSMA7, PCLO, WASHC5, MZT2A, WDHD1, PMS2, F8A1, COG5, SEH1L, CIAO1, GSAP, GEMIN6, SIGMAR1, RNFT2, PALB2, LRRC40, MTERF3, PEX11B, PTGES3L-AARSD1, PPP1R8, MLF2, QRICH1, NIPA2,
SQLE, ARHGAP35, GFPT1, QTRT2, PAICS, PPP3R1, TCP1, MIEF1, NSMF, F8A3, AKR7L, ELMO2, CANT1, ATP2C1, B9D1, WNT16, COX8A, DGKZ, POP7, MRPL11, MBOAT2, KIF11, CPNE1, CLK2, TYW1,
MRS2, BBS4, GSR, INO80B, RSRC1, PUM1, SOS1, TOR1A, LIMCH1, PRR5, PSMD10, CNOT9, PRKACA, GTF2F2, ELOC, TRA2A, SLC25A14, TRIB1, RPRD1A, GNPDA1, ACTR5, SLC30A9, DIMT1, FIP1L1, POLR3K,
AREL1, LAMTOR2, PSMB2, RHBDL1, GALNT2, APEH, RNASEH2A, NCBP2, TRIM28, GTF2H5, STX6, KIAA1549L, SMG8, ACP1, POLR2C, ATR, CAPZB, ALG3, EFR3A, PARPBP, PEDS1-UBE2V1, TMEM208, KDM4E, SEC61G, EIF4A3,
POLD2, TH, MARK4, HTRA2, SLC7A1, NDUFA8, INPP4B, VBP1, SNRPD1, BABAM1, POLR3G, RUVBL1, DRP2, BUB1B, ALDH1B1, NME2P1, GABRB3, PTTG1, ALDH1A3, TIMM9, BAG5, TUBA3C, BUD31, GUK1, GTF2F1,
PPP2R3B, HLTF, IMP4, GAD1, TBC1D31, UQCRC1, POLR3D, STEAP1, IGBP1, PSMC3, TRIM37, DEF8, EIF5A2, CCT3, ESRRG, CYTH2, AGK, RAB6D, PRC1, TESC, ERP29, CSE1L, GCAT, BET1, UBA5,
PGRMC1, ECT2, RAD1, GGCX, RABIF, MMP3, PPP2R1A, TMCC1, CACNA1D, MAGED2, TOM1L1, BCL7A, DNAL4, NPEPPS, DUSP12, GEMIN2, EIF3D, NEDD8, XRCC1, ATP6V0E2, CCNO, SLC39A9, OBP2A, SRPRA, AKAP17BP,
CDKN3, CDC23, CKMT1A, OGT, CCL3, ECHS1, SLBP, RHCE, DSP, ZKSCAN5, KIAA0753, DCTPP1, EFCAB11, CCNH, EIF1, STAT1, TMEM131, PTS, ASNS, MRPL4, PCDHB2, RANGAP1, COQ6, MAGED1, RASA3,
METTL13, ABCB8, EIF3I, POLR2E, PES1, SMURF1, EIF2B2, UFD1, RUSC1, PSMD12, SEMA4F, UCHL5, SAE1, CXXC4, CCDC22, DEAF1, C1QBP, PEX1, NRDC, TMCO1, SNRPC, PSMD13, MAD1L1, COMMD10, ACP2,
DNAJC9, DENR, GANAB, SART1, ZMPSTE24, RTCA, GGCT, PRIM1, USP14, RFX5, CLOCK, G6PC3, DPAGT1, MRPS11, BRAF, CLCN3, KIF2A, ZKSCAN1, LYRM4, NUBPL, CASK, ABCE1, CAMK1, CBX1, SDF2L1,
SSR3, CKS1B, HEATR3, LRPPRC, SS18L1, LRRC8E, POLR2F, PCYOX1L, NAE1, PRDX1, MARCHF5, BAG6, FJX1, EMC1, HSP90AB3P, GEMIN7, SERPINI1, PDCD11, HACD3, GGH, PTP4A1, MRPL12, DERL1, EXTL3, ARHGDIA,
FARSA, FLAD1, YIPF3, NAA50, TSR1, EDC3, QPCTL, BLMH, PUS1, RBM12B, AKR7A2, ANTKMT, PDIA6, GPR176, THUMPD2, CDK16, CAAP1, UTP6, YIPF1, VPS72, SDHAF3, SRSF2, METTL5, PPFIA4, PGD,
PGM3, EIPR1, SOX4, TSN, TOX3, CCND1, CDK8, EGR4, SCD, MRPL19, PREB, ZNF841, BMS1, ZNF551, CSNK1G3, POLR2B, CPD, GPHRA, EBP, GLRX2, TIMM17B, EXOSC5, ULBP2, PPP2CA, AP2M1,
UBE2K, ANKLE2, RFWD3, TRIP12, CCZ1, PKP4, GADD45GIP1, FKBP11, DPY19L1, MBTPS2, GALNT11, VMP1, SMARCAL1, NR2C2, P4HB, TEX30, INSM1, G3BP2, NDUFB11, NETO2, PLA2G7, CCNF, DGCR6L, ADSL, TUSC2,
GDI2, TDO2, PRCC, TXNDC5, LANCL2, LDHA, AGFG1, PREPL, MIS18A, RACGAP1, FOLH1, RAD54L, SLC9A7, OSBPL3, SOX11, TOMM20, HSP90AB1, WRN, PAPSS1, NIPSNAP2, PHLDA2, UBAP2L, DENND1B, METTL1, TRAPPC3,
CHPF2, GMFB, ZC3H15, MTF2, MAPKAPK5, SULF1, H2AC18, DOLK, ADRM1, AURKA, EPPK1, SATB2, ROPN1B, RER1, CCL3L3, CKAP2, NEU1, PPP2R5D, PHTF1, YIPF5, TM9SF4, PMS1, CSNK2A3, PWP2, STK39,
RAC3, PSMC4, MAPK8, CLPB, SMARCA4, SPCS3, LRRC59, TSR3, ACTR1B, SCCPDH, MTCL1, YIF1A, APEX1, ORC5, ABHD11, ENTPD6, ACAT2, JTB, RAD17, MLLT10, SRRM1, APIP, PUS3, RDH11, RPA3,
ARG2, TBCB, AGPAT5, GPN1, RTF1, RPEL1, RPL28, DDX1, ZDHHC4, RBFOX2, TTLL1, POLR3C, THNSL1, MRPS7, WDR83OS, POLR1F, COA7, SPINT2, HDLBP, TIMM10, GNB1, MRM2, COPB1, SLC35B1, NSD2,
TPD52, GOLGA5, ENC1, CDK5RAP1, CDK1, RRAGB, UROS, ORC4, RNF114, PIP4K2C, MFN1, HRAS, PAOX, ATP5F1B, SNRPF, DNAJA3, FANCF, LBX2, ATP6V0B, DCK, ARF1, PODXL2, USP21, OXCT1, RPN2,
ASCC3, IQSEC1, SPG21, PTP4A3, RFXANK, NEK2, TFDP1, PIGF, LUZP2, NOLC1, MCM2, ECM1, SRD5A1, RLN1, CACYBP, NDUFA7, COMMD8, GOSR2, ZW10, CTSV, MMP7, HMOX2, LSG1, GRPEL1, GPX7,
TSPAN5, UPF3A, TRPC4AP, WDR70, DEK, NIF3L1, ALG6, MED8, GALNT7, ORMDL2, TMX2, NOMO3, SLC39A4, MRPL22, SMC2, PRPS1, TUBA1B, KCNN2, UBE2M, DLG3, TMEM97, PHF14, EXOSC2, COX7A2L, FEN1,
TFR2, CACNB3, MAST1, LAPTM4B, CHM, EIF2AK2, RBBP5, HSPE1, AAAS, PSMD5, CWF19L1, DDT, GNS, ERO1A, NSMAF, AARSD1, RAD23A, ZNRD2, TASP1, CDC50A, LDHB, COCH, NABP2, EFHC1, UBXN4,
PPP1R2, CCDC6, CEP76, SLC39A7, RPE, TRMT112, MED17, TYW1B, OSBP, NDUFS2, TM7SF2, MRPL42, METTL22, LAMP5, UMPS, PEX2, ATF2, DCAF8, SIDT1, SLC35A2, ZNF281, CAPN15, RBBP4, PRICKLE4, SDC1,
TRAPPC2L, COPS8, COG8, APRT, NRBP1, PLK4, POLRMT, PIP4K2B, CDC40, KIF22, SURF2, BLNK, SEZ6L2, CUTA, CAD, NCDN, SDHAF1, ABCF1, IARS2, PITX1, SRBD1, NFRKB, TIMM23B, DKC1, LSM4,
EMC9, TGFBRAP1, PLAA, NKAIN1

Study: PMC3930576
